# LINC01906

Organism: Homo sapiens
Source: Enrichr library lncHUB lncRNA Co-Expression
Set type: genes whose expression correlates most with the named gene across public RNA-seq samples
Resource: https://amp.pharm.mssm.edu/lnchub/

Genes (100):
- ADAM20 (ADAM metallopeptidase domain 20)
- AKAP9 (A-kinase anchoring protein 9)
- ALMS1 (ALMS1 centrosome and basal body associated protein)
- ANKRD26 (ankyrin repeat domain 26)
- ANKRD30A (ankyrin repeat domain 30A)
- ANKRD30B (ankyrin repeat domain 30B)
- ANKRD36 (ankyrin repeat domain 36)
- ANKRD36B (ankyrin repeat domain 36B)
- APBB2 (amyloid beta precursor protein binding family B member 2)
- ASH1L (ASH1 like histone lysine methyltransferase)
- ATXN7 (ataxin 7)
- BDP1 (BDP1 general transcription factor IIIB subunit)
- BIRC6 (baculoviral IAP repeat containing 6)
- BLTP1 (bridge-like lipid transfer protein family member 1)
- BRWD1 (bromodomain and WD repeat domain containing 1)
- C2CD3 (C2 domain containing 3 centriole elongation regulator)
- CCDC7 (coiled-coil domain containing 7)
- CEP350 (centrosomal protein 350)
- CLSTN2 (calsyntenin 2)
- CPLANE1 (ciliogenesis and planar polarity effector complex subunit 1)
- DEFB108B (defensin beta 108B)
- DNAH14 (dynein axonemal heavy chain 14)
- ESR1 (estrogen receptor 1)
- GARIN6 (golgi associated RAB2 interactor family member 6)
- GNRHR (gonadotropin releasing hormone receptor)
- GPR52 (G protein-coupled receptor 52)
- GREB1L (GREB1 like retinoic acid receptor coactivator)
- HMBOX1 (homeobox containing 1)
- IFNA5 (interferon alpha 5)
- IFNA6 (interferon alpha 6)
- INPP4B (inositol polyphosphate-4-phosphatase type II B)
- IQCJ (IQ motif containing J)
- KCNRG (potassium channel regulator)
- KIAA0825 (KIAA0825)
- KMT2C (lysine methyltransferase 2C)
- LDLRAD4 (low density lipoprotein receptor class A domain containing 4)
- LGALS8 (galectin 8)
- LRBA (LPS responsive beige-like anchor protein)
- LRP1B (LDL receptor related protein 1B)
- MBD5 (methyl-CpG binding domain protein 5)
- MON2 (MON2 regulator of endosome-to-Golgi trafficking)
- MTRNR2L12 (MT-RNR2 like 12 (pseudogene))
- MUC19 (mucin 19, oligomeric (gene/pseudogene))
- NBPF10 (NBPF member 10)
- NBPF19 (NBPF member 19)
- NOTCH2NLA (notch 2 N-terminal like A)
- OR13G1 (olfactory receptor family 13 subfamily G member 1)
- OR14A2 (olfactory receptor family 14 subfamily A member 2)
- OR14K1 (olfactory receptor family 14 subfamily K member 1)
- OR1C1 (olfactory receptor family 1 subfamily C member 1)
- OR1L6 (olfactory receptor family 1 subfamily L member 6)
- OR6F1 (olfactory receptor family 6 subfamily F member 1)
- OR9A2 (olfactory receptor family 9 subfamily A member 2)
- PATJ (PATJ crumbs cell polarity complex component)
- PBOV1 (prostate and breast cancer overexpressed 1)
- PBX1 (PBX homeobox 1)
- PHC3 (polyhomeotic homolog 3)
- POTED (POTE ankyrin domain family member D)
- POTEF (POTE ankyrin domain family member F)
- POTEI (POTE ankyrin domain family member I)
- POTEJ (POTE ankyrin domain family member J)
- POU5F2 (POU domain class 5, transcription factor 2)
- PROX2 (prospero homeobox 2)
- PRSS37 (serine protease 37)
- RCOR3 (REST corepressor 3)
- RNF113B (ring finger protein 113B)
- RNF169 (ring finger protein 169)
- SHANK2 (SH3 and multiple ankyrin repeat domains 2)
- SHPRH (SNF2 histone linker PHD RING helicase)
- SLC9C1 (solute carrier family 9 member C1)
- SLFN12L (schlafen family member 12 like)
- SPICE1 (spindle and centriole associated protein 1)
- SPOPL (speckle type BTB/POZ protein like)
- STH (saitohin)
- TAS2R3 (taste 2 receptor member 3)
- TAS2R30 (taste 2 receptor member 30)
- TAS2R4 (taste 2 receptor member 4)
- TASOR2 (transcription activation suppressor family member 2)
- TRPS1 (transcriptional repressor GATA binding 1)
- TTC6 (tetratricopeptide repeat domain 6)
- UBN2 (ubinuclein 2)
- USF3 (upstream transcription factor family member 3)
- VPS13B (vacuolar protein sorting 13 homolog B)
- ZBED6 (zinc finger BED-type containing 6)
- ZBTB37 (zinc finger and BTB domain containing 37)
- ZNF236 (zinc finger protein 236)
- ZNF407 (zinc finger protein 407)
- ZNF417 (zinc finger protein 417)
- ZNF460 (zinc finger protein 460)
- ZNF519 (zinc finger protein 519)
- ZNF552 (zinc finger protein 552)
- ZNF557 (zinc finger protein 557)
- ZNF587B (zinc finger protein 587B)
- ZNF678 (zinc finger protein 678)
- ZNF717 (zinc finger protein 717)
- ZNF782 (zinc finger protein 782)
- ZNF805 (zinc finger protein 805)
- ZNF814 (zinc finger protein 814)
- ZNF91 (zinc finger protein 91)
- ZNG1E (Zn regulated GTPase metalloprotein activator 1E)
